GO term: protein serine/threonine kinase binding
Species: Canis lupus familiaris
Database: Gene Ontology annotations
Description: Binding to a protein serine/threonine kinase.
Identifier: GO:0120283
Parent terms: is a protein kinase binding
Aspect: molecular function
Evidence codes: IEA electronic annotation

Genes annotated directly: enables, IEA (10):
- SLC12A3 (solute carrier family 12 member 3)
- CCDC102B (coiled-coil domain containing 102B)
- MAPRE3 (microtubule associated protein RP/EB family member 3)
- AXIN1 (axin 1)
- DAZAP2 (DAZ associated protein 2)
- FERMT2 (FERM domain containing kindlin 2)
- MAVS (mitochondrial antiviral signaling protein)
- RIPK1 (receptor interacting serine/threonine kinase 1)
- CDC25C (cell division cycle 25C)
- SLC12A2 (solute carrier family 12 member 2)
